GO term: DNA polymerase processivity factor activity
Species: Danio rerio
Database: Gene Ontology annotations
Description: An enzyme regulator activity that increases the processivity of polymerization by DNA polymerase, by allowing the polymerase to move rapidly along DNA while remaining topologically bound to it.
Identifier: GO:0030337
Synonyms: processivity clamp
Parent terms: is a enzyme activator activity
Aspect: molecular function
Evidence codes: IBA biological aspect of ancestor; IEA electronic annotation

Genes annotated directly (1):
- pcna (proliferating cell nuclear antigen): enables, IEA; IBA
